Transcription factor: RARA (retinoic acid receptor alpha)
Organism: Homo sapiens
Source: ChEA3, GTEx co-expression library
Content: the 300 genes whose expression follows the factor's most closely across GTEx samples

Co-expressed genes (300):
RARA-AS1, PPP1R18, RIN3, PGS1, VASP, BIN3, ADGRE5, LITAF, SPI1, STX11, RASGRP4, RAB43, C5AR2, CYTH4, RHOG, NHSL2, ADAM8, BST1, GPSM3, PSTPIP1, DEDD, TYROBP, NCF2, LRRC25, OSCAR,
WAS, LILRB3, RGS19, PELATON, CLEC4A, HCK, MYO1F, ZNF394, CD300C, MEFV, VAV1, NCF4, DOK3, CSF2RA, AP5B1, SELPLG, ELL, CFP, SHKBP1, GMIP, SIRPB1, ADGRE2, PIK3CG, SIGLEC7, SIGLEC9,
SLC22A4, FCGR2A, BIN2, FGD3, SENCR, RELT, SP110, APBB1IP, TPK1, LILRA6, ZYX, TNFRSF10C, CD300LF, SECTM1, C19orf38, TBXAS1, ARHGDIB, FGR, ADGRG3, ZDHHC18, MAP3K3, TNFSF8, ARRB2, SIRPB2, LILRA2,
PPM1M, LILRA1, GLIPR2, TLR1, C16orf54, SIGLEC5, SNX20, CD33, BMX, TREM1, ARL11, NFE2, HRH2, PILRA, PIK3R5, APOBR, CKLF, LUCAT1, TREML2, FERMT3, ALOX5, IGSF6, ARHGAP25, MYD88, FPR1,
ITGAM, FPR2, NLRP12, PHC2, HBB, GRK6, THEMIS2, ICAM3, RILPL2, PEAK3, APOBEC3A, QTGAL, GMFG, TNFSF13B, IFITM2, GLA, LILRB2, LINC00528, FCER1G, CSF2RB, DYSF, S1PR4, IL17RA, LAPTM5, TREML3P,
VIM-AS1, CFLAR-AS1, PRAM1, GRAMD1A, LINC00937, AGTRAP, C1orf162, FFAR2, H3-3A, IFNAR2, MXD3, RNF149, ITGAX, FUT7, GPR141, ITGB2, CEACAM3, SIGLEC14, NCF1B, NRM, DPEP2, TGFB1, ELF4, ZNF438, TRIM21,
TLR2, ALPK1, VSIR, B9D2, TSEN34, TMEM71, CXCR1, JAML, MILR1, SERTAD3, ARHGAP9, HLA-C, ZNF467, FMNL1, RAB32, XPO6, ADGRE3, POU5F1P3, LST1, C3orf86P, ST20, ST8SIA4, CASP4, PYGL, CSF3R,
IGFLR1, ARPC1B, NCF1C, HBA2, IL10RB, UNC13D, RGL4, IL18RAP, AOAH, TIPE2, IRF2, GNAI2, CARD8-AS1, RAC2, S100Z, CMTM7, CDC42SE1, RNF24, LYN, FAM157A, ADAMTSL4-AS1, CCR1, PROK2, GPR132, VENTX,
REM2, LSP1, EVI2B, CXorf38, PTAFR, ARID5A, CYB5R4, C5AR1, NAIP, ZNF586, FES, NFAM1, CD300LB, HCG27, JAK3, LCP2, GPR65, RNASEK, USB1, NCF1, FRAT2, ARHGAP15, AQP9, LINC01270, CPPED1,
HLA-L, RIPOR2, CSGALNACT2, NCR1, GRAP2, DNTTIP1, CD53, SLC15A3, MOB3A, SH2B2, RNF166, PPCDC, ALPL, HLA-B, CARD16, MSRB1, TLR9, HCLS1, LINC02285, PADI4, MIR3667HG, SBNO2, H2BC4, ALOX5AP, PSMB8-AS1,
ST3GAL2, VNN3P, CST7, CEBPB, STAT5B, DENND3, COTL1, HLA-E, PXN-AS1, MIIP, CLEC7A, USP15, FRAT1, NLRC4, FCGR1BP, SLC12A9, FYB1, MAP2K3, NMI, CACNA2D4, CEACAM21, DOK1, CYBC1, TUBB1, DHRS13,
TAGAP, NADK, AGO2, TLR6, TLR8, NCF4-AS1, GAPT, HLA-J, SIPA1, CEACAM4, ABTB1, KCNE1, CR1, KDM6B, CTBS, SLA, ZNF746, SLC16A3, NUTM2B-AS1, LAT2, SNORD89, CXCR2, HLA-G, SLC11A1, LCP1
